Organism: Homo sapiens
Source: miEAA, NPInter mature

microRNAs (37):
- hsa-miR-4300
- hsa-miR-515-3p
- hsa-miR-514b-3p
- hsa-miR-15b-3p
- hsa-miR-155-3p
- hsa-miR-4328
- hsa-miR-4322
- hsa-miR-3153
- hsa-miR-128-3p
- hsa-miR-520a-3p
- hsa-miR-16-1-3p
- hsa-miR-320d
- hsa-miR-4282
- hsa-miR-4272
- hsa-miR-4296
- hsa-miR-9-3p
- hsa-miR-485-3p
- hsa-miR-320a-3p
- hsa-miR-154-3p
- hsa-miR-561-3p
- hsa-miR-466
- hsa-miR-556-3p
- hsa-miR-320e
- hsa-miR-323a-3p
- hsa-miR-448
- hsa-miR-505-3p
- hsa-miR-452-3p
- hsa-miR-320b
- hsa-miR-1224-3p
- hsa-miR-98-5p
- hsa-miR-487a-3p
- hsa-miR-338-3p
- hsa-miR-421
- hsa-miR-214-3p
- hsa-miR-519e-3p
- hsa-miR-320c
- hsa-miR-34a-3p

microRNA set: SLC22A15
